MGI Mammalian Phenotype 2017
Organism: Mus musculus
Source: Enrichr
Each entry lists genes associated with a phenotype.

## MP:0005084 abnormal gallbladder morphology
Genes: Pkhd1, Uggt1, Sik3, Frem1, Sox7

## MP:0005085 abnormal gallbladder physiology
Genes: Chrm3, Muc1, Chrm4, Chrm2, F2r, F2rl1, Pctp, Cftr

## MP:0004155 decreased susceptibility to induced pancreatitis
Genes: Ctsb, Ripk3, Ptgs2

## MP:0005096 erythroblastosis
Genes: Klf1, Pdgfb, Cd59a, Ank1

## MP:0005098 abnormal optic choroid morphology
Genes: Ccr2, CCL13, Serpinc1, Cyp4v3, Mitf, Stra6, Prss56

## MP:0005099 abnormal ciliary body morphology
Genes: Col18a1, Lmx1b, Gas1, Spns2, Mitf, Atf4

## MP:0005100 abnormal choroid pigmentation
Genes: Vps33a, Hps4, Mitf, Lyst

## MP:0005109 abnormal talus morphology
Genes: Hoxa11, Shh, Zbtb16, Plagl1, Chst11, Sox11

## MP:0005119 decreased circulating thyroid-stimulating hormone level
Genes: Prop1, Trh, Dio3, Igsf1

## MP:0005124 increased circulating prolactin level
Genes: Ghr, Prlr, Gabbr1, Lama2, Pgr, Drd2, Nos2

## MP:0005128 decreased adrenocorticotropin level
Genes: Pomc, Pcsk1, Sox2, Lhx3, Insm1, Pax6

## MP:0005129 increased adrenocorticotropin level
Genes: Acd, Cort, Anxa1, Star, Scg5, Serpina6

## MP:0005133 increased luteinizing hormone level
Genes: Hsd17b1, Fshr, Esr1

## MP:0005135 increased thyroid-stimulating hormone level
Genes: Slc16a2, Pax8, Thra, Trh, Tshr, Runx2

## MP:0005137 increased growth hormone level
Genes: Npy2r, Drd2, Dmd

## MP:0005141 liver hyperplasia
Genes: Col1a1, Igf2r, Spi1, Trap1, Xylt2, Ahr, Jak1, Trp53

## MP:0005148 seminal vesicle hypoplasia
Genes: Kiss1, Arx, Star, Kiss1r

## MP:0005153 abnormal B cell proliferation
Genes: Smad3, Ighm, Il6, Traf5, Btk, Stat6, Cd22

## MP:0005155 herniated intestine
Genes: Efemp1, Shroom3, Sfn

## MP:0005162 carpoptosis
Genes: Chrna1, Stac3, Mapk6

## MP:0005174 abnormal tail pigmentation
Genes: Ednrb, Myo10, Myo5a

## MP:0005175 non-pigmented tail tip
Genes: Dock7, Pfas, Kitl, Mitf, Aebp2, Rack1, Sox10, Mcoln3

## MP:0005186 increased circulating progesterone level
Genes: Cbs, Nos3, Hpgd, AKR1C3, Akr1b10, Clock, Gnrh1

## MP:0005188 small penis
Genes: Kiss1, Nhlh2, Gnrhr, Kiss1r, Fkbp4, Gnrh1

## MP:0005190 osteomyelitis
Genes: Cebpe, Sh3bp2, Enpp1, Nlrp3

## MP:0005195 abnormal posterior eye segment morphology
Genes: Bcar3, Bmp4, Cdkn2a, Gas1, Mitf, Pitx3, Trp53, Bbs4

## MP:0005199 abnormal iris pigment epithelium
Genes: Foxc2, Gpr143, Foxc1, Lyst

## MP:0005203 abnormal trabecular meshwork morphology
Genes: Foxc2, Foxc1, Cyp1b1

## MP:0005204 abnormal canal of Schlemm morphology
Genes: Bmp4, Foxc2, Adam17, Foxc1, Foxf2, Cyp1b1, Lgr4

## MP:0005208 abnormal iris stroma morphology
Genes: Tgfb2, Lmx1b, Foxf2, Lyst

## MP:0005211 increased stomach mucosa thickness
Genes: Atp4b, Ocln, Kcnq1, Keap1, Tff1, Foxl1, Runx3, Neurog3

## MP:0005218 abnormal pancreatic delta cell morphology
Genes: Cckbr, Sec61a1, Arx, Pdx1, Mnx1

## MP:0005222 abnormal somite size
Genes: Vangl2, Lfng, Hes7, Notch1, Rere, Pofut1, Ror2

## MP:0005224 abnormal left-right axis symmetry of the somites
Genes: Hes7, Zic3, Supt20, Disp1, Pbx1

## MP:0005227 abnormal vertebral body development
Genes: Lfng, Clec3b, Hes7, Mycn, Bmper, Tbx6, Loxl3

## MP:0005229 abnormal intervertebral disk development
Genes: Clec3b, Hes7, Twsg1, KIAA1217, Nell1, Npr3, Pax1, Tbx6

## MP:0005230 ectrodactyly
Genes: Mbd4, Shh, Dlx6, Ift122, Hoxd13, Hoxa13, TP63

## MP:0005237 abnormal olfactory tract morphology
Genes: Crtac1, Tbr1, Sema7a, Map3k12, Robo1, Gli3, Robo2

## MP:0005243 hemothorax
Genes: Cxadr, Tgfb3, F13a1, Scg5, Tgfbr1, Atp7a, Fbn1, Tgfbr2

## MP:0005247 abnormal extraocular muscle morphology
Genes: Otx2, Myf5, Myf6

